Transcription factor: NUP93 (nucleoporin 93)
Species: Homo sapiens
Database: TransmiR v3, ChIP-seq

Level 1: binding at a predicted promoter (1):
- hsa-mir-12136
